GOBP_ACTIVATION_OF_PROTEIN_KINASE_C_ACTIVITY
Mus musculus, MSigDB 2026.2.Mm, GO biological process

activation of protein kinase C activity

Exact source: GO:1990051

Members (6):
Sez6, Sez6l2, Lep, Capzb, Sez6l, Chrna7
